GO term: cellular response to cell-matrix adhesion
Species: Macaca mulatta
Database: Gene Ontology annotations
Description: Any process that results in a change in state or activity of a cell (in terms of movement, secretion, enzyme production, gene expression, etc.) as a result of cell-matrix adhesion.
Identifier: GO:0071460
Parent terms: is a cellular response to stimulus
Aspect: biological process
Evidence codes: IEA electronic annotation

Genes annotated directly (2):
- LOC709988: involved in, IEA
- CDKN1A (cyclin dependent kinase inhibitor 1A): involved in, IEA
